GO term: regulation of sperm capacitation
Species: Macaca mulatta
Database: Gene Ontology annotations
Description: Any process that modulates the frequency, rate or extent of sperm capacitation.
Identifier: GO:1902490
Parent terms: is a regulation of multicellular organismal process; is a regulation of cell maturation; is a regulation of reproductive process
Regulates: regulates sperm capacitation
Child terms with annotated genes: negative regulation of sperm capacitation (1); positive regulation of sperm capacitation (2)
Aspect: biological process
Evidence codes: IBA biological aspect of ancestor

Genes annotated directly (2):
- TCP11 (t-complex 11): involved in, IBA
- F6V1S9: involved in, IBA

Further genes annotated to more specific terms (3):
- ADAM7 (ADAM metallopeptidase domain 7)
- PAEP (progestagen associated endometrial protein)
- TMPRSS12 (transmembrane serine protease 12)
